abnormal bronchiole epithelium morphology
Mus musculus, Mouse Genome Informatics, Mammalian Phenotype annotations of single-gene genotypes

any structural anomaly of the epithelial layer of the bronchioles

Identifier: MP:0010897
Parent terms: is a abnormal bronchiole morphology; is a abnormal lung epithelium morphology
Child terms with annotated genes: abnormal club cell morphology (9); bronchiolar epithelial hyperplasia (1)

Genes whose perturbation gives this phenotype (8):
- Egfr (epidermal growth factor receptor): Egfr<tm1Wag>/Egfr<tm1Wag> PMID:7618085
- Adam17 (a disintegrin and metallopeptidase domain 17): Adam17<tm1Imx>/Adam17<tm1Imx> PMID:9812885
- Abca3 (ATP-binding cassette, sub-family A member 3): Abca3<tm1Nina>/Abca3<tm1Nina> PMID:17267394
- Itga3 (integrin alpha 3): Itga3<tm1Jak>/Itga3<tm1Jak> PMID:8951069
- Pura (purine rich element binding protein A): Pura<tm1Kkh>/Pura<tm1Kkh> PMID:12972605
- Ifi27l2a (interferon, alpha-inducible protein 27 like 2A): Ifi27l2a<tm1(KOMP)Vlcg>/Ifi27l2a<tm1(KOMP)Vlcg> PMID:25184786
- Hoxa5 (homeobox A5): Hoxa5<tm1Rob>/Hoxa5<tm1Rob> PMID:9441679
- Lox (lysyl oxidase): Lox<tm1Soin>/Lox<tm1Soin> PMID:16192629

Further genes annotated to more specific terms (10):
Cby1, Crb3, Crh, Errfi1, Hes1, Hikeshi, Lipa, Mmp14, Thbs1, Wfdc2
